Set: TG(24:0/18:3(9Z,12Z,15Z)/22:2(13Z,16Z))
Species: Homo sapiens
Database: Harmonizome dataset HMDB Metabolites of Enzymes
Link: http://www.hmdb.ca/metabolites/HMDB47571
Set type: metabolite
Association: protein-metabolite associations by manual literature curation
Measurement: association by literature curation

Genes (34):
- APOA5 (apolipoprotein A5)
- LIPF (lipase F, gastric type)
- LIPC (lipase C, hepatic type)
- CEL (carboxyl ester lipase)
- APOC3 (apolipoprotein C3)
- SLC27A1 (solute carrier family 27 member 1)
- APOB (apolipoprotein B)
- PNLIPRP2 (pancreatic lipase related protein 2 (gene/pseudogene))
- CES1 (carboxylesterase 1)
- MOGAT2 (monoacylglycerol O-acyltransferase 2)
- CD36 (CD36 molecule (CD36 blood group))
- PNPLA3 (patatin like domain 3, 1-acylglycerol-3-phosphate O-acyltransferase)
- PNPLA4 (patatin like domain 4, phospholipase and triacylglycerol lipase)
- LIPA (lipase A, lysosomal acid type)
- PNLIPRP1 (pancreatic lipase related protein 1)
- LPL (lipoprotein lipase)
- LIPE (lipase E, hormone sensitive type)
- PNLIP (pancreatic lipase)
- APOE (apolipoprotein E)
- MOGAT1 (monoacylglycerol O-acyltransferase 1)
- LIPG (lipase G, endothelial type)
- APOA4 (apolipoprotein A4)
- MGLL (monoglyceride lipase)
- CETP (cholesteryl ester transfer protein)
- MTTP (microsomal triglyceride transfer protein)
- DGAT2 (diacylglycerol O-acyltransferase 2)
- P4HB (prolyl 4-hydroxylase subunit beta)
- CPT2 (carnitine palmitoyltransferase 2)
- MOGAT3 (monoacylglycerol O-acyltransferase 3)
- CPT1B (carnitine palmitoyltransferase 1B)
- DGAT1 (diacylglycerol O-acyltransferase 1)
- CPT1A (carnitine palmitoyltransferase 1A)
- APOA1 (apolipoprotein A1)
- PLB1 (phospholipase B1)
